Organism: Sus scrofa
Source: Gene Ontology annotations
Aspect: biological process
Evidence codes: IEA electronic annotation

Genes annotated directly: involved in, IEA (5):
- SLIT2 (slit guidance ligand 2)
- RHOA (ras homolog family member A)
- SLIT3 (slit guidance ligand 3)
- ROBO1 (roundabout guidance receptor 1)
- MYO9B (myosin IXB)

GO term: Roundabout signaling pathway
The series of molecular signals initiated by a SLIT protein binding to a Roundabout (ROBO) family receptor on the surface of a target cell, and ending with the regulation of a downstream cellular process, e.g. transcription.
Identifier: GO:0035385
Synonyms: ROBO signaling pathway; ROBO/SLIT signaling pathway; Roundabout signalling pathway
Parent terms: is a cell surface receptor signaling pathway
